Gene list: mesodermal cell migration (GO:0008078)
Species: Danio rerio
Database: FishEnrichr library GO Biological Process GeneRIF Predicted zscore
Set type: genes predicted for the term from their co-expression with genes already linked to it

Genes (111):
ajuba, akap12b, alcamb, amotl2a, apela, arf1, arf5, asb11, bmp2b, ccnd1, ccne1, cdc25b, cdk9, cdt1, cdx4, cenpw, chd7, ctcf, ctnna1, cyp26a1, ddx27, ddx39ab, dhfr, dkc1, dld,
dtl, dvl2, efnb2b, eif4ebp3l, elavl1a, esco2, etv4, ezh2, fbl, fgf3, fgfr1a, foxh1, foxi1, fzd7a, gar1, gpc4, gsc, gspt1l, hcfc1a, hdac1, her1, her7, hes3, hes6, hspb1,
id1, igf2bp1, itga5, kri1, lamb1a, lbr, lft1, mapk14a, metap2b, mych, ncaph, nipblb, nolc1, nucleolin, panx1a, pcna, pes1, pip5k1aa, plrg1, pou5f3, prim1, rac1a, rap1aa, rarab, ror2,
ryk, sae1, sall4, selenoh, sfrp1a, slc16a1b, slc43a1a, smad5, smarca4a, smo, snai1a, snu13b, snw1, sox11b, sox19a, sox3, sp5l, ssrp1a, stm, tbx16, tbxta, tcf3a, tdgf1, tor1, tp53,
ttk, utp25, vangl2, vgll4l, vox, vrtn, wee1, wls, wnt5b, yap1, ybx1
